immunodeficiency 99 with hypogammaglobulinemia and autoimmune cytopenias
Homo sapiens, GenCC gene-disease validity submissions

Identifier: MONDO:0030798

Genes (1):
- CTNNBL1 (catenin beta like 1): limited (unknown, Labcorp Genetics (formerly Invitae)) PMID:32484799
